# sarcoplasm

Organism: Xenopus laevis
Source: Gene Ontology annotations
Aspect: cellular component
Evidence codes: IEA electronic annotation

The cytoplasm of a muscle cell; includes the sarcoplasmic reticulum.

Genes annotated directly: located in, IEA (7):
- jph4.S (junctophilin 4 S homeolog)
- jph2.L (junctophilin 2 L homeolog)
- jph4.L (junctophilin 4 L homeolog)
- jph1.S (junctophilin 1 S homeolog)
- jph1.L (junctophilin 1 L homeolog)
- jph2.S (junctophilin 2 S homeolog)
- jph3.L (junctophilin 3 L homeolog)

Further genes annotated to more specific terms (39):
- atp2a1.S (ATPase, Ca++ transporting, cardiac muscle, fast twitch 1 S homeolog)
- atp2a2.S (ATPase, Ca++ transporting, cardiac muscle, slow twitch 2 S homeolog)
- atp2a3.L (ATPase sarcoplasmic/endoplasmic reticulum Ca2+ transporting 3 L homeolog)
- atp2a3.S (ATPase sarcoplasmic/endoplasmic reticulum Ca2+ transporting 3 S homeolog)
- calr.L (calreticulin homeolog L)
- calr.S (calreticulin homeolog S)
- calr3.L (calreticulin 3 L homeolog)
- calu.L (calumenin L homeolog)
- calu.S (calumenin S homeolog)
- casq1.S (calsequestrin 1 S homeolog)
- casq2.S (calsequestrin 2 S homeolog)
- comp.S (cartilage oligomeric matrix protein S homeolog)
- fkbp1a.L (FKBP prolyl isomerase 1A L homeolog)
- fkbp1b.S (FKBP prolyl isomerase 1B S homeolog)
- hsp90b1.L (heat shock protein 90kDa beta family member 1 L homeolog)
- hsp90b1.S (heat shock protein 90kDa beta family member 1 S homeolog)
- klhl41.L (kelch like family member 41 L homeolog)
- klhl41.S (kelch like family member 41 S homeolog)
- mtmr12.L (myotubularin related protein 12 L homeolog)
- pln.L (phospholamban L homeolog)
- pln.S (phospholamban S homeolog)
- reep5.L (receptor accessory protein 5 L homeolog)
- reep5.S (receptor accessory protein 5 S homeolog)
- rtn2.L (reticulon 2 L homeolog)
- ryr1.L (ryanodine receptor 1 (skeletal) L homeolog)
- ryr3.L (ryanodine receptor 3 L homeolog)
- slc30a7.L (solute carrier family 30 (zinc transporter), member 7 L homeolog)
- slc30a7.S (solute carrier family 30 (zinc transporter), member 7 S homeolog)
- srl.L (sarcalumenin L homeolog)
- srl.S (sarcalumenin S homeolog)
- thbs1.S (thrombospondin 1 S homeolog)
- thbs2.L (thrombospondin 2 L homeolog)
- thbs2.S (thrombospondin 2 S homeolog)
- thbs3.L (thrombospondin 3 L homeolog)
- thbs3.S (thrombospondin 3 S homeolog)
- thbs4.L (thrombospondin 4 L homeolog)
- thbs4.S (thrombospondin 4 S homeolog)
- tmem38a.L (transmembrane protein 38A L homeolog)
- tmem38a.S (transmembrane protein 38A S homeolog)

Identifier: GO:0016528
Parent terms: is a cytoplasm
Child terms with annotated genes: sarcoplasmic reticulum (39); junctional membrane complex (7)
